# ankylosis

Organism: Homo sapiens
Source: Harmonizome dataset DISEASES Text-mining Gene-Disease Association Evidence Scores
Set type: disease
Association: gene-disease associations from automated text-mining of biomedical literature
Measurement: association by text-mining

Ankylosis is a arthropathy where there is a stiffness of a joint, the result of injury or disease. The rigidity may be complete or partial and may be due to inflammation of the tendinous or muscular structures outside the joint or of the tissues of the joint itself. (Human Disease Ontology, DOID_227)

Genes (112):
- ANKH (ANKH inorganic pyrophosphate transport regulator)
- HEBP1 (heme binding protein 1)
- BMP2 (bone morphogenetic protein 2)
- ENPP1 (ectonucleotide pyrophosphatase/phosphodiesterase 1)
- NOG (noggin)
- GDF5 (growth differentiation factor 5)
- ZNF658B (zinc finger protein 658B (pseudogene))
- ZNF658 (zinc finger protein 658)
- GDF7 (growth differentiation factor 7)
- SHOX2 (SHOX homeobox 2)
- RPF1 (ribosome production factor 1 homolog)
- RUNX2 (RUNX family transcription factor 2)
- TNFRSF1B (TNF receptor superfamily member 1B)
- ALPL (alkaline phosphatase, biomineralization associated)
- PTH1R (parathyroid hormone 1 receptor)
- NOTCH1 (notch receptor 1)
- DLX2 (distal-less homeobox 2)
- ALPG (alkaline phosphatase, germ cell)
- ALPP (alkaline phosphatase, placental)
- SPP1 (secreted phosphoprotein 1)
- MARS2 (methionyl-tRNA synthetase 2, mitochondrial)
- SOST (sclerostin)
- TRAPPC4 (trafficking protein particle complex subunit 4)
- ACVR1 (activin A receptor type 1)
- SP7 (Sp7 transcription factor)
- MRAP (melanocortin 2 receptor accessory protein)
- BGLAP (bone gamma-carboxyglutamate protein)
- PPA1 (inorganic pyrophosphatase 1)
- IBSP (integrin binding sialoprotein)
- SHOX (SHOX homeobox)
- FGF2 (fibroblast growth factor 2)
- FGFR2 (fibroblast growth factor receptor 2)
- TNF (tumor necrosis factor)
- WNT2B (Wnt family member 2B)
- SLC34A1 (solute carrier family 34 member 1)
- DKK1 (dickkopf Wnt signaling pathway inhibitor 1)
- PPM1A (protein phosphatase, Mg2+/Mn2+ dependent 1A)
- PLCB4 (phospholipase C beta 4)
- TUFT1 (tuftelin 1)
- CEMP1 (cementum protein 1)
- STEAP4 (STEAP4 metalloreductase)
- BMP7 (bone morphogenetic protein 7)
- MEPE (matrix extracellular phosphoglycoprotein)
- ACAN (aggrecan)
- TNFRSF11B (TNF receptor superfamily member 11b)
- MPP3 (MAGUK p55 scaffold protein 3)
- MGP (matrix Gla protein)
- GNAI3 (G protein subunit alpha i3)
- BMP4 (bone morphogenetic protein 4)
- DLX6 (distal-less homeobox 6)
- SLC4A2 (solute carrier family 4 member 2)
- ENPP3 (ectonucleotide pyrophosphatase/phosphodiesterase 3)
- BMAL1 (basic helix-loop-helix ARNT like 1)
- SRCIN1 (SRC kinase signaling inhibitor 1)
- FEZF1 (FEZ family zinc finger 1)
- LRP6 (LDL receptor related protein 6)
- AMIGO2 (adhesion molecule with Ig like domain 2)
- FEZF2 (FEZ family zinc finger 2)
- HES1 (hes family bHLH transcription factor 1)
- DR1 (down-regulator of transcription 1)
- SOX9 (SRY-box transcription factor 9)
- CDC7 (cell division cycle 7)
- SLC20A2 (solute carrier family 20 member 2)
- LEF1 (lymphoid enhancer binding factor 1)
- WNT1 (Wnt family member 1)
- PQBP1 (polyglutamine binding protein 1)
- IHH (Indian hedgehog signaling molecule)
- P2RX4 (purinergic receptor P2X 4)
- WNT5A (Wnt family member 5A)
- AAAS (aladin WD repeat nucleoporin)
- IL2RB (interleukin 2 receptor subunit beta)
- CRP (C-reactive protein)
- SPTA1 (spectrin alpha, erythrocytic 1)
- SMARCA4 (SWI/SNF related BAF chromatin remodeling complex subunit ATPase 4)
- FN1 (fibronectin 1)
- SMARCA2 (SWI/SNF related BAF chromatin remodeling complex subunit ATPase 2)
- MATN1 (matrilin 1)
- MEA1 (male-enhanced antigen 1)
- COL1A2 (collagen type I alpha 2 chain)
- DLG3 (discs large MAGUK scaffold protein 3)
- COL10A1 (collagen type X alpha 1 chain)
- DLX5 (distal-less homeobox 5)
- MUL1 (mitochondrial E3 ubiquitin protein ligase 1)
- ACP3 (acid phosphatase 3)
- FGFR1 (fibroblast growth factor receptor 1)
- PSTPIP1 (proline-serine-threonine phosphatase interacting protein 1)
- ABCB6 (ATP binding cassette subfamily B member 6 (LAN blood group))
- SLC25A20 (solute carrier family 25 member 20)
- SPARC (secreted protein acidic and cysteine rich)
- TNFRSF1A (TNF receptor superfamily member 1A)
- ASPN (asporin)
- KLK8 (kallikrein related peptidase 8)
- WDR11 (WD repeat domain 11)
- ERAP1 (endoplasmic reticulum aminopeptidase 1)
- PDGFB (platelet derived growth factor subunit B)
- MCF2 (MCF.2 cell line derived transforming sequence)
- MNX1 (motor neuron and pancreas homeobox 1)
- DYNLT1 (dynein light chain Tctex-type 1)
- DSPP (dentin sialophosphoprotein)
- NME1 (NME/NM23 nucleoside diphosphate kinase 1)
- TNFSF11 (TNF superfamily member 11)
- LRPAP1 (LDL receptor related protein associated protein 1)
- THRA (thyroid hormone receptor alpha)
- HGD (homogentisate 1,2-dioxygenase)
- TNFRSF11A (TNF receptor superfamily member 11a)
- AMPH (amphiphysin)
- MSX2 (msh homeobox 2)
- AXIN2 (axin 2)
- ZMPSTE24 (zinc metallopeptidase STE24)
- PRG4 (proteoglycan 4)
- MLXIPL (MLX interacting protein like)
- PCNA (proliferating cell nuclear antigen)
